# tRNA (guanine(26)-N2)-dimethyltransferase activity

Organism: Bos taurus
Source: Gene Ontology annotations
Aspect: molecular function
Evidence codes: IEA electronic annotation

Catalysis of the reaction:guanosine(26) in tRNA + 2 S-adenosyl-L-methionine = 2 H+ + N(2)-dimethylguanosine(26) in tRNA + 2 S-adenosyl-L-homocysteine.

Genes annotated directly (1):
- TRMT1 (tRNA methyltransferase 1): enables, IEA

Identifier: GO:0160104
Synonyms: tRNA (guanine(26)-N(2))-dimethyltransferase activity; tRNA (guanosine(26)-N(2))-dimethyltransferase activity; tRNA (m(2)2G26)dimethyltransferase
Parent terms: is a N-methyltransferase activity; is a tRNA (guanine) methyltransferase activity
